# electron transport chain (GO:0022900)

Organism: Mus musculus
Source: miEAA, GO Annotations indirect mature

microRNAs (12):
- mmu-miR-129-1-3p
- mmu-miR-129-2-3p
- mmu-miR-129-5p
- mmu-miR-146a-5p
- mmu-miR-146b-5p
- mmu-miR-1892
- mmu-miR-1941-5p
- mmu-miR-3064-5p
- mmu-miR-3085-3p
- mmu-miR-3104-3p
- mmu-miR-450b-3p
- mmu-miR-450b-5p
